GOBP_REGULATION_OF_CATALYTIC_ACTIVITY
Homo sapiens, MSigDB 2026.2.Hs, GO biological process

regulation of catalytic activity

Exact source: GO:0050790

Members (506):
CRB2, SESN2, SNX13, OAS1, GADD45A, MAP2K1, NET1, FLT3, STX4, PKMYT1, RGS10, SIRT1, PDCD4, ADARB1, ARHGEF5, XRCC1, SEMG1, KSR1, PLXNB2, JTB, CCNG1, P2RY11, CHP1, GPR137B, RHOA,
CEP43, TANK, VPS25, ASAP3, AKT1S1, DSTYK, RCN3, DAB2IP, KIF14, MID1IP1, ACR, RGS6, SGSM3, RASA4, RPS2, ITGB1, CHMP6, GPRC5A, INCA1, TSG101, PPIA, UBE2S, ZFYVE28, MMD, PDE3A,
LDB1, LAT, PABPN1, ABCE1, CDK5RAP3, TFAP4, GRN, MIDN, ZNF16, CALCA, AIDA, CDK5RAP1, MRNIP, PLXNB1, LCP2, CCNT1, EPM2A, DOCK9, PTK2B, LTB4R2, PRDX5, GRM3, FGD6, NGEF, SPOCK3,
ODAM, TBC1D2, NRG1, PDCD10, ARPP19, PTPRJ, DIPK2A, FGFR4, SEMG2, SERPINB8, RIPK1, A2ML1, MTMR9, TLR3, CHTOP, TSC1, RIPOR2, RB1, RAP1GAP, GAS6, DYNAP, CDC20, PRLR, DOCK8, AZIN2,
RALGAPB, ADIPOQ, PARP9, STOX1, RBL2, SSBP1, TRIB3, SVBP, VSIR, TRAF4, LMO4, LRRK2, ATPSCKMT, ERBB2, MAD2L2, TP53, CCDC125, IRGM, RIPK3, FBXO5, SPINDOC, CDC37, TIMP2, FGD5, NF1,
INS, CASS4, GUCA1ANB-GUCA1A, PTPN22, FICD, TNFRSF1A, FIRRM, NEDD9, FGFR2, NDEL1, RAPGEF6, FETUB, ADCY8, ARL2, RGS7, EMP2, TNFRSF1B, SET, LRCH1, HGS, ARHGAP11A, ALS2, UVRAG, SOD1, FXN,
NHERF1, PLXNB3, S100A10, HMGA2, TNFSF15, GSKIP, ZNF622, AVPR2, MAGEA2, GNAI2, TNFRSF10B, S100A12, ARAP1, USP17L2, RAB11FIP2, TMBIM1, PRELID1, NEK7, PRKAR1B, JAK2, MAP2K3, BLM, DBNDD2, SERPINB13, ZFP36,
PSENEN, CDK12, GUCA1A, PHACTR4, ATP5IF1, RALGAPA2, RGS16, SASH1, CHRNA7, MAPK3, PIK3CA, ARRDC3, FGD2, PDGFB, CCDC88A, SNX18, ANKLE2, IRAK4, TMED2, MMD2, RGS8, PRDX3, CEP85, DDR2, MMP2,
ADCYAP1, STRADB, AKT1, SRCIN1, CHP2, PRKAR2B, DOCK10, PRKAR1A, STIM1, CAPN1, LTB, IP6K2, DNAJA1, B3GAT3, MAST3, TPX2, IRAK1, BMI1, GNAS, AKAP5, PPP1R12A, DEPTOR, NPRL2, TBC1D15, CACUL1,
EDNRA, GCH1, PLA2G5, SETMAR, EIF4A2, RRP1B, STK38, TNFRSF10A, PPP1R17, GTF2H1, MAP2K2, RIC1, EEF1A2, TAB2, CIB1, TIGAR, RGS1, CDK5R2, LTBR, LEP, ANP32A, FGR, CCNE2, RD3, STRADA,
CACNA1C, TLR6, APC, SH3BP4, SMG8, CDKN3, RIPOR1, GALR1, MYD88, HNRNPU, GRM2, ZGPAT, SERPINB1, DAPK1, TOM1L1, RPS6KB1, NEK10, CDKN1A, SOCS4, IGF1, DIRAS3, ERRFI1, GPSM1, DSCC1, MYCNOS,
EDNRB, EPHA4, RFC4, RFK, UBE2C, CAP1, CDKN2A, PYCARD, PIK3R6, LDB2, PRKN, NOSIP, ARFGEF1, CEACAM1, PNLIP, CASC3, RAPGEF1, EVI5L, CSF1R, GLA, CDC14B, DTX3L, PSMD10, FZR1, CORO1C,
RCC2, SH3BP1, ZFP91, CCAR2, TPD52L1, PTPN1, ABL1, TBC1D7, CARD10, HIPK3, BCAS3, LILRA5, ARHGEF16, CHTF18, CCR2, PAQR3, TBC1D30, DRD5, IL1B, COPS8, SERTAD1, ECM1, CD300A, DUSP7, FGFR3,
ITGA6, RASGRP2, CCNT2, RALGAPA1, TBC1D20, ARRDC4, RTRAF, ANGPT1, RALBP1, SEMA4D, SNX9, THY1, CRIPTO, BMP2, CHTF8, RGS14, USP44, CDC25A, CARD14, ETAA1, NES, HERC5, RACK1, SRGAP2, ZC3H15,
PLIN5, MAPK14, DOCK11, PDGFRB, RAP2C, CDK5R1, MAGEA2B, ESR1, NPPA, IRAK2, FGF18, CIMAP3, NHEJ1, MAPK8IP1, SYAP1, PRSS22, RAP1A, RBL1, CRHR1, PLSCR1, UNC119, MAPK8, TMIGD1, ECT2, ARHGAP44,
GLP1R, SYDE1, ACP4, CCNK, RHOC, APC2, MTOR, SPHK2, TBC1D10B, WNT5A, ELANE, FGF2, NTRK2, ABR, CDC6, SNX6, ITGB1BP1, SCRIB, RAPGEF2, STK11, POPDC1, TSPYL2, LATS2, ADORA3, RGP1,
CDC25C, AGAP2, RHOG, GCKR, NOLC1, RASGRP1, TRIB1, KLRK1, MST1, XRCC4, FLT1, RANGAP1, SIPA1L1, POLG2, RFC2, YWHAG, PTPRC, SYDE2, RFC3, FGFR1, EVI5, EPPIN, GABBR2, RABGAP1, KLRC4-KLRK1,
TAF7, CAP2, TMIGD3, CAMKK2, URI1, EZH2, USP6NL, HPF1, SFN, BCAR3, FGD1, TRAF2, PROM2, SIRT3, APBA3, PILRB, FGD4, PRKAR2A, PTK6, MARCHF6-DT, OXA1L, MT3, LATS1, TIMP1, LYN,
CR1, PIBF1, CAND1, MAGEC2, ABI1, EREG, RLN2, PUM3, PKIA, NOTCH1, BCR, DOK7, FGF1, MAP3K4, DEFB114, ARHGAP42, NTRK1, SOCS5, PPM1E, BANF1, RTN4R, GNAI3, ORAI1, ADORA2B, MTSS2,
CREB3, RAP2B, TAOK3, ADAP1, PRTN3, MAD2L1, OAS3, CDKN1B, RFC5, MST1R, AGT, TENM1, FGD3, BCCIP, JMJD8, CCNY, GSK3B, TRIB2, LTA, MMUT, RASSF2, TARBP2, RAPGEF3, CACNA1D, PIK3CG,
PPP1R3F, GNAT1, MAP3K7, SZT2, PIK3R5, GIPR
